Set: KELLY
Species: Homo sapiens
Database: Harmonizome dataset COSMIC Cell Line Gene Mutation Profiles
Set type: cell line
Association: gene-cell line associations by mutation of gene in cell line
Measurement: gene mutation by data aggregation

Genes (316):
ABCC11, ACOT12, ADAMTS5, ADCY1, ADPGK, AGAP6, AGL, AHNAK, ALDH1L1, ALK, ANKRD11, ANKRD24, ANKRD44, ANKS1A, ANXA13, APOC4, APPL1, ARHGAP12, ARSG, ATG13, ATG9A, ATP8A2, ATRNL1, AZI2, B3GNT5,
BACH1, BBOX1, BCKDK, BCL2L2, BDP1, BIRC6, BRIP1, BTNL8, C2, CATSPERT, CCDC191, CCDC87, CD200R1L, CDH4, CDK12, CELSR3, CFAP45, CFAP65, CFDP1, CHAF1B, CHI3L2, CHRM3, CLCNKB, CLEC12A, CLMN,
CLN3, CNGB3, COL10A1, COL9A1, COQ10A, CPB1, CRB1, CREB3L3, CRIPTO, CROCC, CSAG1, CSGALNACT2, CSMD3, CTH, CYB5R1, CYP11B2, DAPK2, DCAF12L1, DENND2C, DIDO1, DIP2C, DIRAS1, DNAH3, DNAH8, DPPA5,
DPY19L4, DSP, DUT, ECPAS, ECSIT, EEA1, EFL1, EHBP1, EHBP1L1, ENTPD2, EP400, EPB41L3, ERBB3, ERBB4, EXOC7, EYS, FAT2, FAT3, FBXO42, FCRL5, FEZF1, FOXP4, FRMD4A, FRMPD1, FRMPD3,
GALK2, GCOM1, GMEB2, GMNC, GOLGA8IP, GPR179, GULP1, GZMK, HDAC4, HERC5, HERC6, HGF, HIPK4, HIRIP3, HIVEP2, HK2, HMMR, HOMER1, HOXA10, HS3ST4, IFIT5, IFNA10, IL31RA, IL33, INCENP,
INTS1, IPCEF1, ITGB5, KCNA3, KCNIP1, KCNS3, KDM1B, KIRREL1, KLHL17, KLHL3, KRTAP13-2, KRTAP21-1, KRTAP5-10, LAMA2, LCA5, LGR4, LRP2, MACF1, MAN2C1, MAP10, MAP2K1, MAP4K4, MAPK8, MARCHF10, MAT2B,
MBTPS2, MDP1, MERTK, MKI67, MMRN1, MOGS, MRC2, MRPL46, MTFR1, MUC4, MUC6, MUC7, MYO5B, MYO7B, MYO9B, NAV2, NBEAL1, NBPF9, NCAM2, NEB, NLRP3, NMI, NOL9, NOSTRIN, NOTCH3,
NPR2, NPRL2, NPTX1, NRDC, NRIP2, NSUN6, NUP205, OBSCN, OC90, ODAD2, OFD1, OPA1, OR10H5, OR12D2, OR1F1, OR4A5, OR51B6, OR6P1, OR7G1, P2RX2, PAPSS1, PCDHB7, PCDHGA8, PCNX1, PCNX3,
PDE4DIP, PDILT, PHLPP2, PIM1, PITRM1, PLA2R1, PLAG1, PLCB3, PLEC, PLIN1, PLXNB2, PRDM14, PRG4, PRKDC, PRMT2, PRPF19, PRSS12, PRSS38, PRTFDC1, PUM3, RALGAPA2, RALY, RASAL1, RBBP4, RBMXL3,
RGS7, RNF207, RNF213, RP1, RP1L1, RYR1, SAMD4A, SCLT1, SCN4A, SDHD, SEMA3G, SEPTIN14, SESN1, SEZ6, SIK3, SIPA1L1, SKA3, SLC17A5, SLC27A4, SLC28A1, SLC6A20, SLC6A8, SLC7A4, SLC9A1, SLC9A8,
SLIT1, SLITRK6, SMARCC2, SMC1A, SMTN, SNTG1, SNX29P1, SNX29P2, SP110, SPEF2, SPTA1, SULF2, TAFAZZIN, TARS2, TAS2R60, TCTN2, TENM4, TEX14, TINAGL1, TIPARP, TMC5, TNFRSF6B, TNS1, TNXB, TOP3A,
TP53, TRIM51, TRIM60, TRPC1, TRUB2, TSPOAP1, TTC31, TTLL6, TYW1, UBLCP1, UBR1, UGGT1, USP11, USP20, USP40, UTP20, VARS2, VPS33B, WDFY4, WDR43, WNT7A, YY1AP1, ZDHHC11, ZFPM2, ZHX1,
ZHX3, ZNF300, ZNF347, ZNF396, ZNF490, ZNF529, ZNF555, ZNF561, ZNF616, ZNF628, ZNF655, ZNF69, ZNF778, ZNF789, ZNF790, ZSCAN5C
